# positive regulation of metanephric mesenchymal cell migration (GO:2000591)

Organism: Mus musculus
Source: miEAA, GO Annotations indirect mature

microRNAs (2):
mmu-miR-31-5p, mmu-miR-150-5p
